ANTKMT (Homo sapiens): relations recorded in MSigDB transcription factor motif sets

ANTKMT has its expression controlled by KAT2B; ZEB1.